Organism: Homo sapiens
Source: MSigDB 2026.2.Hs, GO biological process

Members (92):
NOS3, SERPINE1, CLASP1, USF1, FAP, MIR15B, ADAMTS18, MIR1298, STAT3, KIAA0319, EPHA4, EPPK1, PTPRS, F2, TFPI, ALOX5, TNF, PLG, CASK, IL17A, INPP5F, THBS1, F12, GIT1, MYOZ1,
SMAD3, ADTRP, PHLDB2, CERS2, AJAP1, EDN1, MIR34A, PDGFA, PF4, C1QTNF1, EXTL3, KREMEN1, SERPINF2, KNG1, MMRN1, REG3A, KRT1, APCS, PTPN6, CEACAM1, MDK, PLAT, F11, FGB, CRK,
PDGFRA, FGF2, SLC12A2, CPB2, HRG, TSPAN8, THBD, TMX1, RTN4RL1, APOH, SIGLEC10, RTN4R, SH2B3, RGMA, MIR200B, ALOX12, SPP1, RTCA, PLAU, PDGFB, SERPINB2, DSG2, KLKB1, PRKG1, SERPINE2,
CD9, PROC, PLAUR, FGA, APOE, CLASP2, WNT4, CD24, CD109, PTEN, ABHD17A, FGG, FIGNL2, IL33, GP1BA, PRKCD, VTN

Gene set: GOBP_NEGATIVE_REGULATION_OF_RESPONSE_TO_WOUNDING
negative regulation of response to wounding
Exact source: GO:1903035
